carotid artery thrombosis
Caenorhabditis elegans, Alliance of Genome Resources disease annotations

Blood clot formation in any part of the CAROTID ARTERIES. This may produce CAROTID STENOSIS or occlusion of the vessel, leading to TRANSIENT ISCHEMIC ATTACK; CEREBRAL INFARCTION; or AMAUROSIS FUGAX.

Identifier: DOID:3410
Synonyms: carotid artery thromboses; Carotid Thrombosis; Common Carotid Artery Thrombosis; External Carotid Artery Thrombosis; internal carotid artery thrombosis
Parent terms: is a carotid artery disease; is a intracranial thrombosis
Evidence codes: IEA electronic annotation

Associated genes (1):
- W01C8.5 (DM13 domain-containing protein): implicated via orthology, IEA based on THBD (Hsa)
